# cell-cell adhesion mediated by integrin

Organism: Bos taurus
Source: Gene Ontology annotations
Aspect: biological process
Evidence codes: IBA biological aspect of ancestor; IEA electronic annotation; ISS sequence or structural similarity

The attachment of one cell to another cell via an integrin, a heterodimeric adhesion receptor formed by the non-covalent association of particular alpha and beta subunits.

Genes annotated directly (5):
- TCAM1 (testicular cell adhesion molecule 1): involved in, IBA
- ICAM1 (intercellular adhesion molecule 1): involved in, IBA
- A0A3Q1MIH3: involved in, IBA
- PLPP3 (phospholipid phosphatase 3): involved in, ISS; IEA
- ICAM3 (intercellular adhesion molecule 3): involved in, IBA; IEA

Genes annotated directly: involved in, IEA (5):
ITGAL, ITGAM, ICAM5, ITGA4, ITGAD

Identifier: GO:0033631
Synonyms: cell-cell adhesion mediated by integrin complex
Parent terms: is a cell adhesion mediated by integrin; is a cell-cell adhesion
